# Severe infantile axonal neuropathy

Organism: Homo sapiens
Source: Enrichr library Rare Diseases AutoRIF Gene Lists
Set type: genes associated with a disease
Resource: https://amp.pharm.mssm.edu/geneshot/

Genes (26):
AIFM1, GFAP, SH3TC2, GAN, HADHA, MYC, SMN1, EGR2, PMP22, TRIO, AARS1, NAPB, TWNK, ICAM1, NDRG1, HADHB, TNF, TTR, FAP, IGHMBP2, GARS1, PLA2G6, PRX, FOLR1, MPZ,
MORC2
